# congenital labioscrotal agenesis-cerebellar malformation-corneal dystrophy-facial dysmorphism syndrome

Organism: Homo sapiens
Source: GenCC gene-disease validity submissions

Genes (1):
- MAB21L1 (mab-21 like 1): supportive (autosomal recessive, Orphanet) PMID:30487245

Identifier: MONDO:0044643
